PMC3804941-supp Jem.20122709 JEM 20122709 TableS1.xlsx-Suppl Table 1C-1772 genes-Table S1 C 1 772 Significantly Overexpressed Genes During AR When Combining P-Values At FDR 20 AR
Homo sapiens, Enrichr library Rummagene transcription factors

Study: PMC3804941
Set type: gene sets mined from supplementary tables of open-access papers
Resource: https://rummagene.com/

Genes (998):
PDGFB, KIF21B, ZNF117, DDX49, IFNA8, EIF4E2, GOLM1, CXCR5, UGT1A9, PCDHGC3, CCL21, CHD3, HK3, PFN1, FKBP11, DNAJC4, RPL36A, C8orf44-SGK3, CFAP300, CDK10, ACRV1, FASLG, SLCO2A1, FCGR3A, CLCN7,
RAP2A, KSR1, TRBC1, RFTN1, GBP1, UBXN2A, NELL1, RIMS1, LRRC8B, H3C13, GIMAP5, RHOH, TWF2, CD14, CETN1, ARL4C, ENO1, FLVCR1, GLI1, ZAP70, IFNA2, TUBB, VCAM1, IRF4, NDST3,
HLA-DRB1, HEATR5A, ZNF608, IRF3, TNFRSF14, SF3B3, CCL18, ITGB7, GLI2, CDC20, CCT8L2, TBL1Y, C1QA, COL7A1, STAT6, AKT2, SRCAP, ZBTB48, MAPK12, SYCP1, PRMT2, DAZ1, ATP5MGL, GAD2, UGT1A7,
NKG7, BPIFA1, SLCO2B1, KRT17, PRELID1, LCT, CFP, RGS16, PPP4C, PARP12, DRD3, FPR3, KIR3DL1, FAIM2, IGSF6, NCOR2, GRIK2, HARBI1, TPP1, FCMR, RAB29, TP53TG5, NCBP1, CASP8, CYP2A7,
CASP3, MAGEA12, SLC38A6, HTT, JPH3, ABCA7, H1-10, PSMB8, SULT1A4, LZTR1, IL17RA, MED12, UBE2S, STAT1, LYL1, ZNF248, BATF, MCM7, GPLD1, DDX12P, PTPRCAP, LRIT1, ITGA5, TNFRSF25, IRGC,
CYP2A13, KANK3, FANCA, MTNR1B, RPS6KA1, MED17, MAST1, GRAMD1B, SSX3, KRT6B, FOXG1, TNFAIP3, UGT1A10, UBA7, CR1, ZNF732, CELF2, CD53, S100A4, DGKD, HLA-DRB5, RGL2, RAB27A, SPATA31A3, TICAM1,
TACC3, MAGEA9, ZNF646, KIR2DL5B, CD74, UGT1A8, CCL20, SPOUT1, SALL1, IFNA21, LFNG, SGK3, SEMA3A, MAMDC4, MICAL1, H3C15, PSMB10, VCAN, CCL17, MAGEA3, ZNF284, MARCKS, CCL3L1, BIVM, PLCB2,
PPEF2, COL11A2, PPA2, AQP6, CIITA, HOXD10, MAPK10, DHX9, CD300A, RADX, PPHLN1, TEX264, SYK, IFNA16, FOXM1, LIPE, GZMH, ERP44, PTOV1, INHA, DOK1, DDB2, CCL4L2, RARRES1, STK26,
MED23, MAP2K5, KRT6C, CD22, CSF2RB, DNPH1, SPG21, EEF2, TCOF1, ELOVL6, SULT1A2, TRAF1, KRT75, TRB, LGALS9B, KIR3DS1, CHMP1A, LTB4R, CLEC2D, NCKAP1L, TRA, SERP1, STIMATE, RAMP3, FPR1,
ZKSCAN1, CYP2A6, FSTL4, JUND, CLIC1, TGDS, SELL, STX11, GSTT4, DAPK3, CDC6, GPR50, PNRC1, LAIR1, CYP11B1, PNOC, APLNR, SH3BP1, SLA, BRINP2, TPTE2, MYH15, APOBEC3G, TAPBP, RABL3,
COL28A1, TIMP1, GML, KIR2DS2, PSME1, POU2AF1, CYP2F2P, LRRC23, CYTH4, KIR3DL2, ABCC8, WNT1, DUSP4, FGF18, XPO6, CFH, MCM5, NCAM1, RGP1, CALB2, SNRPB, IKBKE, GUCA2B, DCLK1, MAP2K2,
RRP1, EGR1, SEMA4D, UTP3, LTA, AIM2, CES1P1, IER2, RPSA2, H3C14, NPPA, TULP2, CHTF18, PML, MAGEA8, NACC1, ZNF718, CCL4, SRC, CEP68, P2RX5, AQP5, CPNE4, GPR171, TBCB,
FZD2, PRRC1, PIK3CD, LRP3, ARPC4, CD68, RBL1, CLDN18, PRKCB, FPR2, CXCL9, TRAFD1, NOP16, PDE4C, EPHA2, LSR, TNK2, SSX8P, SAR1A, RHOG, IFNA6, SMG6, SMC2, RUNX1, IL4R,
MAZ, MYO1A, PTTG3P, ZNF90, FAM156A, N4BP2L1, B2M, TOP3B, ID1, ZNF221, HLA-DMB, MAP2K6, IFITM3, GFI1, LTK, XRCC2, MAGEA4, RAB31, KIF16B, MICAL3, HUWE1, SPAG11B, SYT1, HLA-DRB4, TRAC,
KIR2DL3, LEFTY2, IRF7, DCLRE1B, SSX5, C4B, DGKB, PSMB9, HLA-DRB3, GIP, HEMK1, IL10, CCR7, TNP2, CEP170B, SPAG11A, PLEKHO2, PSTPIP1, CD7, TRIB1, CMPK1, C4A, R3HCC1, CSPG4, KIR2DS3,
KLK1, H2AC8, IFT54, TGM2, RIN1, CCL5, PCDHGB4, DDX11, CD180, APH1B, SLC7A2, COL16A1, SERPINH1, SNTG2, FCGR2B, IL13, PKMYT1, KRT6A, ARHGAP4, HLX, TRAF3IP2, ARHGEF2, CTDSPL2, ANXA8L1, KIR2DS4,
PTBP1, ULK1, CCDC9, RHCE, PPP1R12B, IL18, GRM3, CYP11B2, ZXDA, TNFAIP2, TNFRSF9, FGF22, TMSB4X, KIAA0513, NAGPA, ANKRD11, NUP210, GALNS, FCER1G, ZNF716, MAP3K11, MAP2K7, H2AC4, BRF1, WAS,
MRTFA, CPS1, NFKBIE, RAC2, PRKD2, SPATA31A6, HLA-DQB1, RGS10, SNCB, TNF, CD86, TUBGCP4, ARHGEF1, DOP1B, TRAF3IP3, IFNA5, RAB4B, VSIG4, PTPN18, SSX4, UBE2L6, KMT2D, S1PR1, IL3RA, MATK,
NME6, PPP1CA, GRIN1, IFIT3, CES1, MAGEA1, BCL3, NUDT4, PTTG1, KIR2DS1, CCL4L1, AP3B2, ITSN2, DOCK2, FLRT3, CSNK1G1, CCT8L1P, CDKL5, FAM156B, TBL1X, LAT2, PPAN, CD52, LGALS2, IDUA,
MYOD1, TFAP2B, APOBEC3F, TPTE, STAB1, TNFRSF1A, IFNA14, TEAD4, IL18BP, LDLR, KIR2DP1, SPATA31A1, SSX6P, PLEKHA6, ABI3, ADAM15, NCF1B, CRX, CASP4, SOCS1, PITPNC1, LIMA1, ADAM17, CBLB, BIRC3,
COL6A2, IFNA4, SH2D2A, RXRG, MAP4K1, JRK, EPHB2, HGS, TMC6, ARHGAP45, BMP8A, CAPN11, UBA1, AIF1, ACKR5, CLSTN3, TRBC2, TBC1D2B, SLC12A5, SPATA31C1, VOPP1, H2AC19, LSP1, KISS1, SH3PXD2A,
ADAMTS3, REC8, SRSF10, MAGEA9B, BRME1, C1QL1, TRADD, CYP2C9, KIFC1, SDK2, CD8B, LTN1, LCK, CCNE2, KIR2DL2, KISS1R, FAM13B, GZMK, IFNA13, PXN, SCO2, RUBCN, SELPLG, FNBP1, RYR3,
USH2A, SRRM2, NDC80, TPTEP2-CSNK1E, LAIR2, IL12RB1, AOAH, KIR3DL3, CLEC10A, INIP, SRRD, LST1, TGFB1, DGKE, RBM42, CHRNE, SFT2D2, PDLIM7, ATAD2, RASAL1, GZMA, ISG15, S100G, TSPO2, PTPRC,
GDPD5, ACHE, ETS2, KIAA0825, GRIP1, LCP1, SASH3, TREX1, APOBEC3B, TRAF2, ISG20, ZNF180, CCL19, ASMT, CNTF, PLCG2, ZNF490, PCDHB1, SPATA31A5, TENT4B, WIPF1, TRIM26, GTPBP1, GRK2, NKX2-1,
NUSAP1, IL27RA, SEMA4A, LY86, ADAM8, IFITM2, UCP2, NASP, LTB, HNRNPAB, CSNK1E, CXCR6, PTPRN, SRRT, ADD1, CD8A, TNFSF18, PBRM1, CCND2, CSF1R, PTPRZ1, ZBTB40, PTCH1, COL2A1, NAIP,
HAS1, H2AP, PPP6R1, FCGR3B, IFNG, CSK, CHD4, FCGR2C, LGALS9, EEIG1, PIP4K2A, NACAD, H3C2, DAZL, RSF1, JMJD6, KCNJ5, GBX1, NNMT, TPH1, P2RX7, IGF2, COL6A3, RBMXL2, GMFG,
MAGEA10, TUBA1B, RCC1, LY96, MAN2B1, NOP56, PDE6D, DOC2B, TMEM63A, PAFAH1B3, NCF1C, MDK, IRF9, LEF1, PYY3, PNPLA2, CD2AP, CD48, APOE, MOXD1, CHRNA5, BIRC5, FRMD7, BASP1, INPP5D,
ZXDB, PTTG2, WARS1, DCBLD2, RASSF7, CDC25A, SLC25A27, FMNL1, PCK2, RAD54L, BRCC3, SULT1A1, APOC1, MAPK8IP1, SP140L, CCL3L3, KIR2DS5, CD6, GZMB, LMNA, CD2, PLA1A, HOXB3, CCL3, SSX4B,
APOBEC3H, DAZ2, FOXB1, MAP3K14, TLR2, TBX1, CFB, KIR2DL4, ACSL5, ATP2B4, ARPC1B, PDE10A, DDX11L8, ZNF728, CXCL10, STX2, CYP2C19, SOX4, TOMM22, IL15RA, TG, H2AB3, RHD, GJC2, C3AR1,
DEF6, STAT4, H2AC18, TNFSF13B, UEVLD, NR0B2, KCNK6, IFNA7, F13A1, MMP9, MYO7A, CXCR3, ITPR3, CR1L, TRANK1, ARPC2, UNKL, C1QB, FGFR2, DYRK2, THBD, CASK, DNAJC6, TMEM151B, SIPA1,
DUSP2, CD3D, VAMP4, EMILIN1, KCNJ18, GREM1, TOP3A, SPATA31C2, POLR2A, CD247, CD79A, TESPA1, CD38, ACTB, SULT1A3, IFNA10, GLOD4, SORL1, NLN, TRIM21, OGFR, IFI30, TRPV2, ADA, NELL2,
PTPRH, CASP5, CCDC88C, SSX2, LRRN4, MAGEA6, BAX, ANXA8, RUNX3, DDX23, AHCYL1, SKI, COPG1, SSX1, TSSK2, CHKA, CD44, FAM20A, ING2, NECAB3, LLGL1, ATXN2L, CLIP3, TYROBP, ECPAS,
GATA2, TOP1MT, ITGB2, CD163, CCNA2, CCL2, SERPING1, PYY, UFM1, IL10RB, IKZF1, TCF3, CTSS, CENPM, KIR2DL5A, SIT1, IDO1, IL23A, FANCM, ATP1A2, NIPAL3, RMND1, ZNRF4, LAX1, SSX7,
MVP, ALAS2, ABCD4, CLIP2, FKBP15, PRC1, ADRA1A, PPAN-P2RY11, ENTPD1, NOC2L, IFNA1, DAZ4, SPEF1, TSPAN5, PTPN7, KCNJ12, EPHA5, MAGEA2B, MUC20, HMG20B, FGL2, KIAA2013, KIF5C, ARID3A, ZNF726,
CD8B2, GBP2, PCDHGA12, BMP8B, GNG7, HLA-DMA, SP140, PTPN11, RASGRP2, PLEKHO1, NCF1, H2AB2, JAK3, APOBEC3D, ACTG1, OSBPL7, SPATA31A7, THEMIS2, CEACAM20, SPATA31E1, PLEK, CFD, GPR75, NHERF1, VAV1,
KCNK3, PSME2, MAGEA11, GBP3, TSBP1, CD27, PCLAF, UBD, PLA2G2D, CORO1A, SLC14A2, TAP1, CRACDL, SSX2B, HCST, LGALS9C, GP2, ZIC2, IFNA17, ADAM19, ATF5, SIRT7, KIR3DP1, RPSA, IRF5,
ZNF365, ZNF708, ABL1, CYP1A1, IL2RB, H2AB1, UCKL1, EN2, CXCR2, RNF19B, ADAM12, ZBTB25, IL4, IGF2BP3, FCGR2A, DOT1L, EXOC6, TGM6, HCLS1, VAMP5, S100B, CYP2F1, KIR2DL1, SSX9P, TCF25,
N4BP2, CCNB2, CHN1, ALOX5, CEP250, STK10, RAPGEF6, NR1I2, FAM149B1, GPR18, CCR5, MFNG, C4B_2, IAH1, OS9, MTHFD1L, SLC2A1, CPAP, IRF1, TYMP, ZNF595, PPRC1, CNP, TRPM1, DAZ3,
NFRKB, ICAM2, CEP55, DOLPP1, EVI2A, PREX1, IL10RA, ZNF24, HMGA1, HLA-DQA1, VPS41, RPLP1, PPID, RIPOR2, FMNL3, TAPBPL, CTSH, KDM5A, CYP2C18, MXRA7, ENSA, BBC3, ANKRD34C, CDK18, LAT,
HLA-DRA, MMP16, ARID1A, PPP1R9A, LRP1, HLA-DQA2, IL36R, HPX, ATP5MG, ARRDC2, GADD45B, PRKCH, MALL, CDHR1, HLA-DQB2, P2RY10, POFUT1, MAGEA2, STXBP5L, ZNF800, TNFRSF1B, RELB, ARHGDIB
